GO term: sterol metabolic process
Species: Homo sapiens
Database: Gene Ontology annotations
Description: The chemical reactions and pathways involving sterols, steroids with one or more hydroxyl groups and a hydrocarbon side-chain in the molecule.
Identifier: GO:0016125
Synonyms: sterol metabolism
Parent terms: is a steroid metabolic process
Child terms with annotated genes: cholesterol metabolic process (84); sterol biosynthetic process (32); sterol catabolic process (7); zymosterol metabolic process (16)
Aspect: biological process
Evidence codes: IBA biological aspect of ancestor; IDA direct assay; IEA electronic annotation; TAS traceable author statement

Genes annotated directly (1):
- AADAC (arylacetamide deacetylase): involved in, IDA PMID:18034159

Genes annotated directly: involved in, IBA (10):
- UGT1A7 (UDP glucuronosyltransferase family 1 member A7)
- UGT1A3 (UDP glucuronosyltransferase family 1 member A3)
- UGT1A8 (UDP glucuronosyltransferase family 1 member A8)
- UGT1A1 (UDP glucuronosyltransferase family 1 member A1)
- LIPA (lipase A, lysosomal acid type)
- UGT1A10 (UDP glucuronosyltransferase family 1 member A10)
- UGT1A5 (UDP glucuronosyltransferase family 1 member A5)
- UGT1A4 (UDP glucuronosyltransferase family 1 member A4)
- UGT1A6 (UDP glucuronosyltransferase family 1 member A6)
- UGT1A9 (UDP glucuronosyltransferase family 1 member A9)

Genes annotated directly: involved in, TAS (9):
CYP4V2 CYP19A1 CYP46A1 CYP1B1 CYP21A2 CYP27A1 CYP8B1 CYP7B1 CYP51A1

Genes annotated directly: involved in, TAS; IEA (5):
- CYP11A1 (cytochrome P450 family 11 subfamily A member 1)
- CYP11B1 (cytochrome P450 family 11 subfamily B member 1)
- CYP11B2 (cytochrome P450 family 11 subfamily B member 2)
- CYP39A1 (cytochrome P450 family 39 subfamily A member 1)
- CYP7A1 (cytochrome P450 family 7 subfamily A member 1)

Genes annotated directly: involved in, IEA (4):
EBP, EBPL, MVK, SQLE

Further genes annotated to more specific terms (75):
ABCA1, ABCA5, ABCG1, ACAA2, ACLY, AKR1D1, ANGPTL3, APOA1, APOA4, APOA5, APOB, APOE, APOF, APOL2, ARV1, CES1, CETP, CH25H, CLN6, CLN8, CYP1A2, CYP2C9, CYP2D6, CYP3A4, DHCR24,
DHCR7, FAXDC2, FDFT1, FDPS, FDX1, FDXR, G6PD, GBA1, GBA2, HDLBP, HMGCR, HMGCS1, HSD17B7, IDI1, IL4, INSIG1, INSIG2, LBR, LCAT, LDLRAP1, LIPE, LSS, MBTPS2, MSMO1, MVD,
NPC1L1, NR0B2, NSDHL, OSBPL1A, OSBPL5, PIP4P1, PLPP6, PMVK, PPARD, PRKAG2, SC5D, SCAP, SCARF1, SNX17, SOAT1, SOAT2, SREBF1, SREBF2, STAR, STARD3, SULT1C3, SULT2A1, SULT2B1, TM7SF2, TSKU
